Organism: Homo sapiens
Source: Gene Ontology annotations
Aspect: molecular function
Evidence codes: IBA biological aspect of ancestor; IEA electronic annotation

Genes annotated directly (2):
- CLIC6 (CLIC family member 6): enables, IBA
- PALM (paralemmin): enables, IEA

GO term: D3 dopamine receptor binding
Binding to a D3 dopamine receptor.
Identifier: GO:0031750
Parent terms: is a dopamine receptor binding
